# ZNF513 (zinc finger protein 513)

Organism: Homo sapiens
Source: ChEA3 tissue library, all tissues
Content: genes co-expressed with the factor in samples of this tissue

Co-expressed genes (300):
GARIN5B, RP11-578F21.4, RNF151, FAM187B, ACTL7B, RP11-457D20.2, SPATA31F1, SRRM5, GOLGA6L22, OR2H1, H1-7, GOLGA6L7, RP11-613H2.1, CCDC185, PRR30, RP11-104H15.12, GARIN3, LELP1, AC130709.1, RP11-404K5.2, C20orf141, KIF2B, RP11-100G15.12, C10orf120, TNP1,
OR7E156P, GARIN6, CFAP144P1, CAPZA3, C20orf173, SPATA31E1, TBATA, RP11-566K19.5, TBC1D28, TTLL8, TMEM191C, CCDC54, TMEM191A, RP11-244K5.6, SPACA4, TMCO5B, TEX44, DNAJB8, PRM3, TSKS, SPATA31D1, RP11-1379J22.7, CCDC188, SLC6A10P, GOLGA6D,
TMEM31, GTF2IP20, RP11-360D2.1, CTB-134H23.2, PCSK4, TXNDC2, SPATA3, BPIFA3, RP11-798K23.3, TSSK6, GOLGA6L2, PRM1, RP11-526D8.7, SPEM2, GARIN1B, RNF148, GOLGA6L10, SPANXN5, RNF133, DUSP21, HMGB4, HOMER2P2, ODF1, UBL4B, TMEM191B,
HOMER2P1, DRICH1, LMNTD2, RP11-727F15.14, SPZ1, GOLGA6L5P, BOD1L2, ADAM6, CABS1, HLA-F, SMCP, C3orf22, SPATA31D3, ZDHHC19, SPPL2C, GOLGA6B, GOLGA6L6, GOLGA8F, SPATA31D5P, C10orf62, FAM153A, UBQLN3, SPATA31F2P, ELOA2, MROH5,
PRM2, RP11-974F13.5, GTSF1L, OR7E101P, SPATA31C2, TCP11, PPP1R2C, GOLGA6L3P, GOLGA2P6, TBC1D3B, RP11-486O13.5, SPEM1, TRIM42, H1-9P, ACTRT2, SMKR1, RP11-114H24.2, TPPP2, RP11-15B24.3, IQCF4P, PGK2, ACSBG2, FSCB, FAM209A, RP11-1023L17.2,
TSSK2, RTP5, GOLGA6L17P, PRSS37, UBE2U, TPD52L3, CIMAP1D, OXCT2, NPIPB6, NSUN4, PRNT, NPIPB4, ZMYND15, SOFU1, RP4-816N1.8, CBY2, TMCO2, RP11-384K6.6, SEPTIN4, FNDC8, STPG3, CTC-441N14.4, OR7E104P, TMPRSS4, RNASEH1P2,
RP11-266L9.3, OR11K1P, SPATA31A1, ACKR5, SPATA31A3, PHF7, RP11-848G14.5, LRTM3, ACTL7A, TBC1D3F, SPMAP1, TRIM17, RP11-483E23.2, CALR3, GOLGA6C, DNAJB7, RP11-823P9.3, RP11-98J23.1, ASPDH, NPIPB7, SPANXN1, SPATA31C1, TEKT5, GARIN1A, NEFHP1,
TBC1D29P, ERICH2, TBC1D26, GOLGA8O, CDK11A, SPATA31A5, AC000095.12, C21orf140, TEX55, RP11-566K19.9, EVX2, FAM209B, C16orf78, TBC1D3P2, UBQLNL, GARIN2, LRRC37A6P, SOX30, CCDC196, EVX1, ETNK2, RP11-402G3.5, CTA-246H3.8, AXDND1, TEX38,
CRISP2, NT5DC4, TSSK3, KRT33A, GOLGA8K, SPATC1, U51561.1, SUMO1P1, TBC1D3G, MS4A14, CCDC9, TBC1D3P1, RP11-147L13.7, OXCT2P1, DNAJC4, C22orf46P, CCDC136, GOLGA2P9, GARIN4, SPMAP2, RP11-24M17.5, VCY, VCY1B, LRRC37A3, OR5E1P,
LRRC74A, C22orf31, FBXO39, ALLC, RP11-91K8.4, AKAP4, GTF2IP12, EQTN, MS4A6E, CH507-42P11.2, HSFY1P1, HSPA1L, AF131216.1, VN1R2, MYH7B, ANKRD30BP3, SPATA32, MARCHF10, FAM153B, FAM186A, OLFM5P, CLPB, ANKRD53, AKAP1, RGS22,
FAM238B, CYLC2, IRGC, AC026150.6, AP2A1, MEX3B, TP53TG5, AC005077.14, SIRPD, RP11-632K20.6, TEX56P, ST6GALNAC2, RP13-254B10.1, RP11-249L12.1, DBIL5P, CCDC116, EIF4BP8, SPATA31A6, CCDC187, ZSWIM9, ZBTB47, TBC1D3I, GIGYF2, FAM90A1, RP11-403F21.4,
GOLGA6A, ZNF646, DDI1, PHF1, CCDC63, OGFOD1P1, DUSP15, TESK1, FUNDC2P2, TSPAN16, TBC1D3, RIMBP3, GOLGA8T, LINC01347, TBC1D3K, ZNF628, FNDC11, PRSS54, CABYR, STK32C, TTLL6, SORBS3, EXOC3L1, CTC-479C5.6, HSFY2
